GO term: receptor-mediated endocytosis involved in cholesterol transport
Species: Mus musculus
Database: Gene Ontology annotations
Description: A receptor-mediated endocytosis process involved in intracellular cholesterol transport.
Identifier: GO:0090118
Parent terms: is a receptor-mediated endocytosis; is a intracellular transport; part of intracellular cholesterol transport
Aspect: biological process
Evidence codes: IBA biological aspect of ancestor; IEA electronic annotation; IMP mutant phenotype; ISO sequence orthology

Genes annotated directly (3):
- Ldlr (low density lipoprotein receptor): involved in, IBA; IEA; ISO
- Lrp6 (low density lipoprotein receptor-related protein 6): acts upstream of or within, IMP (occurs in B cell; occurs in spleen) PMID:18948618
- Ldlrap1 (low density lipoprotein receptor adaptor protein 1): involved in, IEA; ISO
